Organism: Homo sapiens
Source: Enrichr library Jensen TISSUES
Set type: genes or proteins expressed in a tissue or cell type
Resource: http://tissues.jensenlab.org/

Genes (18):
- NAPG (NSF attachment protein gamma)
- FDPS (farnesyl diphosphate synthase)
- COPA (coat protein complex I subunit alpha)
- MYH13 (myosin heavy chain 13)
- TCEA2 (transcription elongation factor A2)
- WIPF2 (WAS/WASL interacting protein family member 2)
- ESS2 (ess-2 spliceosome associated protein)
- POLR2E (RNA polymerase II, I and III subunit E)
- PYURF (PIGY upstream open reading frame)
- KRT19 (keratin 19)
- NT5M (5',3'-nucleotidase, mitochondrial)
- CDC73 (cell division cycle 73)
- ARPP21 (cAMP regulated phosphoprotein 21)
- MEN1 (menin 1)
- SH3BP2 (SH3 domain binding protein 2)
- MYH6 (myosin heavy chain 6)
- TCEA3 (transcription elongation factor A3)
- MYH8 (myosin heavy chain 8)

Gene set: Jaw
